GO term: unsaturated fatty acid biosynthetic process
Species: Drosophila melanogaster
Database: Gene Ontology annotations
Description: The chemical reactions and pathways resulting in the formation of an unsaturated fatty acid, any fatty acid containing one or more double bonds between carbon atoms.
Identifier: GO:0006636
Synonyms: unsaturated fatty acid anabolism; unsaturated fatty acid biosynthesis; unsaturated fatty acid formation; unsaturated fatty acid synthesis
Parent terms: is a fatty acid biosynthetic process; is a unsaturated fatty acid metabolic process
Child terms with annotated genes: prostanoid biosynthetic process (2)
Aspect: biological process
Evidence codes: IBA biological aspect of ancestor; IEA electronic annotation

Genes annotated directly (1):
- Desat1 (Desaturase 1): involved in, IEA; IBA

Genes annotated directly: involved in, IBA (6):
CG9747, Desat2, CG9743, CG15531, Fad2, CG8630

Further genes annotated to more specific terms (2):
- Pxt (Peroxinectin-like)
- Su(P) (Suppressor of ref(2)P sterility)
